Organism: Xenopus tropicalis
Source: Gene Ontology annotations
Aspect: biological process
Evidence codes: IBA biological aspect of ancestor; IEA electronic annotation

Genes annotated directly (2):
- cemip2 (cell migration inducing hyaluronidase 2): acts upstream of or within, IEA
- gusb (glucuronidase beta): acts upstream of or within, IEA | involved in, IBA

Genes annotated directly: involved in, IBA (4):
hyal1 hyal2 hyal4 spam1

GO term: hyaluronan catabolic process
The chemical reactions and pathways resulting in the breakdown of hyaluronan, the naturally occurring anionic form of hyaluronic acid. Hyaluronan is a type of non-sulfated glycosaminoglycan composed of the repeating disaccharide unit beta(1,4)-D-glucuronic acid-beta(1,3)-N-acetyl-D-glucosamine.
Identifier: GO:0030214
Synonyms: hyaluronan breakdown; hyaluronan catabolism; hyaluronan degradation
Parent terms: is a glycosaminoglycan catabolic process; is a hyaluronan metabolic process
